abnormal hair follicle matrix region morphology
Mus musculus, Mouse Genome Informatics, Mammalian Phenotype annotations of single-gene genotypes

any structural anomaly of the bulb region adjacent to the dermal papilla that contains rapidly proliferating matrix cells that give rise to the various cell lineages of the hair shaft and inner root sheath

Identifier: MP:0010686
Parent terms: is a abnormal hair follicle bulb morphology

Genes whose perturbation gives this phenotype (3):
- Bmal1 (basic helix-loop-helix ARNT like 1): Bmal1<tm1Bra>/Bmal1<tm1Bra> PMID:19629164
- Krt17 (keratin 17): Krt17<tm1Cou>/Krt17<tm1Cou> PMID:12050118
- Sgk3 (serum/glucocorticoid regulated kinase 3): Sgk3<ypc>/Sgk3<ypc> PMID:15871460; Sgk3<tm1Okad>/Sgk3<tm1Okad> PMID:16103225
